alpha,alpha-trehalase activity
Macaca mulatta, Gene Ontology annotations

Catalysis of the reaction: alpha,alpha-trehalose + H2O = 2 D-glucose.

Identifier: GO:0004555
Parent terms: is a trehalase activity
Aspect: molecular function
Evidence codes: IBA biological aspect of ancestor; IEA electronic annotation

Genes annotated directly (1):
- TREH (trehalase): enables, IBA; IEA
